spindle assembly involved in female meiosis
Homo sapiens, Gene Ontology annotations

The aggregation, arrangement and bonding together of a set of components to form the spindle during a meiotic cell cycle in females. An example of this is found in Drosophila melanogaster.

Identifier: GO:0007056
Parent terms: is a meiotic spindle assembly; part of female meiotic nuclear division
Child terms with annotated genes: spindle assembly involved in female meiosis I (1)
Aspect: biological process
Evidence codes: IDA direct assay; IEA electronic annotation; IMP mutant phenotype; ISS sequence or structural similarity

Genes annotated directly (7):
- SKA2 (spindle and kinetochore associated complex subunit 2): involved in, ISS; IEA
- DDB1 (damage specific DNA binding protein 1): involved in, IDA PMID:31492966
- PTEN (phosphatase and tensin homolog): involved in, IDA PMID:31492966
- TUBB8 (tubulin beta 8 class VIII): involved in, IMP PMID:26789871
- SKA3 (spindle and kinetochore associated complex subunit 3): involved in, ISS; IEA
- DCAF13 (DDB1 and CUL4 associated factor 13): involved in, IDA PMID:31492966
- SKA1 (spindle and kinetochore associated complex subunit 1): involved in, ISS; IEA

Further genes annotated to more specific terms (1):
- NDC80 (NDC80 kinetochore complex component)
